# ZNF169 (zinc finger protein 169)

Organism: Homo sapiens
Source: ChEA3 tissue library, adipose
Content: genes co-expressed with the factor in samples of this tissue

Co-expressed genes (300):
SP140L, ZNF726, MSH5, OLA1P2, FAM221A, XKR5, SNX29P2, FAAP24, NPHP1, LCN15, HNRNPA3P3, CCDC83, RP11-114M5.1, DRAXIN, HMGN2P46, VPS26BP1, ADGRG5, KLF1, ADIPOR1P2, RP11-1074O12.1, AC104389.2, RHOQP2, RP11-162A23.5, RBMS2P1, ACP4,
RP11-192H23.4, RP1-179P9.3, MTCO1P53, AC104389.1, RPL5P22, RPL37AP1, RP11-349N19.2, CTD-3148I10.9, CTD-2647E9.1, RP11-677N16.1, GYPB, RP11-545A16.3, DNAAF1, MIOS, ARHGEF39, ZSCAN12, SPATA22, MVB12B, SYN1, CDKN2D, TOP6BL, CTD-2349B8.1, GYPE, TRIM58, H2BC7,
NANOG, SPRY3, PUS7, AC006486.9, TMT1B, FEZF2, PVRIG, S1PR4, LIPT1, PMS2P4, RP11-104C4.6, HBD, GRAMD4P3, ZXDA, PTPRCAP, HBG1, ATCAY, ARVCF, TAF1A, LINS1, H2BC15, RP11-382A20.3, ZNF850, CPAP, NAF1,
AC240274.1, SLF2, WDR62, ZNF473, CLN8, DCK, ZNF212, RNF20, KIAA1549, LTO1, RTTN, LGI2, ATXN7L1, AC093838.4, ZNF696, PHOSPHO1, WDR73, LIX1L, VAV1, MLLT3, RP11-1070B7.3, ZC3H13, CBFA2T2, ARID3B, RPL30P14,
DDX51, MED28, CARF, USP37, C15orf40, TIGD6, GLB1L, NDUFAF6, TSPOAP1, RP11-568K15.1, CCDC66, DYNC2LI1, RCOR1, C5AR2, ZNF830, TREM1, CCDC28B, ZNF767P, KIAA1143, GPAA1P2, SLMAP, ZNF717, PLAGL2, BORCS8-MEF2B, YIPF4,
FAM117A, NBPF26, A1BG, TVP23C, ABAT, TAFAZZIN, NBPF15, DNAJA4, PAQR4, ZNF793, PGM2L1, MAPKAPK5, RFX3, TRNAU1AP, WHAMM, AREG, GMPR, RHOXF2B, IKZF4, ALKBH4, CLYBL, RAD50, H4C5, BBIP1, ADAMTSL5,
RHD, DHX57, TXNRD3, PHLDB3, BTRC, DIPK1B, HEMK1, ZBTB43, NUBPL, NPIPA8, DCUN1D1, CEP95, RNASEH2A, USP28, TMEM87A, WDR37, RFTN2, DNAJC17, FGD2, STAG3L3, LINC01347, ZDHHC15, TOP3A, ZNF557, REPS1,
UBXN7, ATP4A, HPS4, PLEKHA6, STX17, SANBR, YDJC, RUFY2, RAB11FIP4, SETD6, CRLF3, STK33, PPHLN1, IRAK4, ZC2HC1C, ZNF318, TYW2, NCOR1, RP5-862P8.2, MKRN1, SYTL2, ZNF493, GRAP2, SLC36A4, H2BC18,
RAB11FIP1P1, CCDC200, ZNF777, SMG1P4, H2AX, GPHN, ZNF302, AGPAT4, CCDC144BP, PLA2G4E, CRIPAK, TNFSF14, ZNF345, DENND2A, AC024560.3, ANKRD54, CRYZL1, CWC22, ELP4, RNLS, TTR, CASP8, SNCA, NOG, DOP1B,
POC1B-GALNT4, ZNF721, WDR90, KIN, TFIP11, HSD3BP5, KCND2, CDH12, SIRT5, RUNDC1, KCNC4, CHAF1A, TZMP1, ZNF480, TEKT4P2, DMAC2L, PTGER2, H3C10, PHACTR1, ALG13, RSBN1L, PALM2AKAP2, SDE2, DEDD2, TBC1D31,
RRP7A, SLC9A4, GMIP, RP11-507K12.1, RGPD6, RALBP1, TFCP2, PDCL, LRIG2, FNBP4, STXBP3, DHDDS, ARID4A, HLA-DMB, DROSHA, GTF2H1, WDR91, FLVCR1, WDR70, PLEKHH3, RTEL1, RFWD3, PDS5B, ARHGAP28, USP48,
BPTF, UBXN2A, CCDC122, CENPC, WDR13, XPNPEP2, RETREG3, NKAP, FCHSD2, SBF2, RP11-384K6.6, PSME4, RTF1, COX18, LEO1, NEDD4, RABGAP1L, COG8, ZBTB10, STK35, SEMA6A, FAXDC2, FARP1, DCAF12, HIF1AN
